# increased small intestine adenocarcinoma incidence

Organism: Mus musculus
Source: Mouse Genome Informatics, Mammalian Phenotype annotations of single-gene genotypes

higher than normal incidence of a malignant neoplasm of epithelial cells in the small intestine

Genes whose perturbation gives this phenotype (4):
- Pole (polymerase (DNA directed), epsilon): Pole<tm1.1Bdp>/Pole<tm1.1Bdp> PMID:19805137
- Smurf2 (SMAD specific E3 ubiquitin protein ligase 2): Smurf2<Gt(RRA098)Byg>/Smurf2<Gt(RRA098)Byg> PMID:22552287
- Apc (APC, WNT signaling pathway regulator): Apc<tm1.1Rsmi>/Apc<+> PMID:20176656
- Mlh1 (mutL homolog 1): Mlh1<tm1Rak>/Mlh1<tm1Rak> PMID:18337503

Further genes annotated to more specific terms (2):
Htatip2 Ssbp2

Identifier: MP:0009309
Parent terms: is a increased intestinal adenocarcinoma incidence
Child terms with annotated genes: increased duodenum adenocarcinoma incidence (1); increased jejunum adenocarcinoma incidence (1)
